Phenotype: resistance to chemicals: normal (vinclozolin)
Species: Candida albicans SC5314
Database: Candida Genome Database phenotype annotations
Parent terms: is a resistance to chemicals: normal

Genes whose perturbation gives this phenotype (1):
- NIK1 (Nik1p): null, homozygous diploid, classical genetics PMID:11270409
